Relations of Homo sapiens ARHGAP44 in curated interaction databases, through Pathway Commons

ARHGAP44 interacts with ACAT1 (IntAct/BioGRID) [PMID 32203420]; ARHGAP17 (IntAct/BioGRID) [PMID 28514442, 32203420, 33961781, 35271311]; ARHGEF6 (IntAct/BioGRID) [PMID 32203420]; BCL7B (BioGRID) [PMID 33961781]; BOLA2 (BioGRID) [PMID 32203420]; BOLA2B (BioGRID) [PMID 32203420]; CASP4 (BioGRID) [PMID 33961781]; CASP5 (IntAct/BioGRID) [PMID 28514442, 33961781]; CD2AP (IntAct/BioGRID) [PMID 28514442, 32203420, 33961781]; CDC42 (BioGRID) [PMID 11431473]; CTBP2 (BioGRID) [PMID 30585266]; FNBP1L (IntAct/BioGRID) [PMID 28514442, 33961781]; HNRNPH1 (BioGRID) [PMID 26760575]; HNRNPL (BioGRID) [PMID 28611215]; JPT1 (IntAct/BioGRID/HPRD) [PMID 16169070]; LMNA (BioGRID) [PMID 32203420]; LMNB2 (BioGRID) [PMID 32203420]; NAA25 (BioGRID) [PMID 33961781]; NHERF2 (IntAct/BioGRID) [PMID 27173435, 33961781]; NME2 (BioGRID) [PMID 32203420]; NUMA1 (BioGRID) [PMID 32203420]; PFKM (BioGRID) [PMID 33961781]; PPP3CC (IntAct/BioGRID) [PMID 28514442, 33961781]; PUS7 (BioGRID) [PMID 33961781]; RAC1 (BioGRID) [PMID 11431473, 32203420].
ARHGAP44 interacts with SH3BP1 (IntAct/BioGRID) [PMID 28514442, 32203420, 33961781]; SH3KBP1 (IntAct/BioGRID) [PMID 28514442, 33961781]; SHANK3 (IntAct/BioGRID) [PMID 21653829]; STK24 (BioGRID) [PMID 33961781]; SURF6 (BioGRID) [PMID 32203420]; TCOF1 (IntAct/BioGRID) [PMID 30021884]; TIPRL (BioGRID) [PMID 26344197]; TMEM263 (BioGRID) [PMID 32203420]; TOP3B (BioGRID) [PMID 35748872]; TRIP10 (IntAct/BioGRID) [PMID 25416956, 28514442, 32203420, 33961781]; VPS26A (IntAct/BioGRID) [PMID 28514442, 33961781]; WDTC1 (IntAct/BioGRID) [PMID 28514442, 33961781].